Brachyphylla nana: curated Gene Ontology annotations
Source: UniProt-GOA
Evidence codes: ISS sequence or structural similarity

mitochondrial inner membrane (cellular component, GO:0005743)
- MT-CYB (Cytochrome b): located in, ISS
